Disease: developmental and epileptic encephalopathy 109
Species: Danio rerio
Database: Alliance of Genome Resources disease annotations
Description: A developmental and epileptic encephalopathy characterized by onset of various types of seizures in the first months or years of life that has material basis in heterozygous mutation in the FZR1 gene on chromosome 19p13.
Identifier: DOID:0070378
Synonyms: DEE109; FZR1-RELATED CONDITION
Parent terms: is a autosomal dominant disease; is a developmental and epileptic encephalopathy
Evidence codes: IEA electronic annotation

Associated genes (2):
- fzr1a (fizzy and cell division cycle 20 related 1a): implicated via orthology, IEA based on FZR1 (Hsa), fzr (Dme)
- fzr1b (fizzy and cell division cycle 20 related 1b): implicated via orthology, IEA based on FZR1 (Hsa), fzr (Dme)
